# BOD1L1

Organism: Homo sapiens
Source: miEAA, NPInter mature

microRNAs (3):
hsa-miR-142-3p hsa-miR-5590-3p hsa-miR-9-5p
